ZNF804A (zinc finger protein 804A)
Homo sapiens, ChEA3 tissue library, circulatory

Content: genes co-expressed with the factor in samples of this tissue

Co-expressed genes (300):
TSLIG3A RP11-8H2.1 GRB14 RP11-411G2.1 TECTB ITGB1 ARF4 SLC6A15 CALU TPM4 ZNF175 IGLJCOR18 RTN4 TFPI2 PERP ASPH UAP1 SUCLG2 KIFBP SELENOT ANXA5 CKAP4 NCEH1 KCNU1 C10orf88
TBX3 MINPP1 DCBLD2 SRPRA MTPN CDCP1 MCFD2 OCRL SERPINB8 SRXN1 ULBP2 UXS1 CETN4P ZNF560 PDCD1LG2 KRT23 FGF5 JKAMP ATP6V1D GALNT12 PCYT1A PEX19 RP11-73M18.2 KRTAP4-7 SCOC
HAS2 NUS1 RP11-359E7.3 C12orf75 ASB1 FGF2 GLIPR1 RFX8 TAF13 RRAS2 ARCN1 PF4 TPBG IKBIP RIPK2 FGF20 ANTXR2 PI3 FAM167A HIGD1A TEX36 OR7E12P GUCY2F TMEM9B PAPSS2
PAPPA ULBP1 RP11-29H23.5 MMP1 FOXA2 SIPA1L1 SNCB CCND1 ASAH2 BNC1 STK39 EXTL2 BMP2 RAB3A ERLEC1 FAM180A NMNAT2 RP11-111K18.1 ODC1 CYB5R2 RWDD4 RGS4 LCE1F DDX10 INHBA
DMRT2 SPATA9 TFG RAB10 MTF1 PGRMC1 NRDC SPRYD7 ATXN10 SLC9B2 VPS37A RP11-529A4.4 LHFPL1 IL33 SERTM2 ARSK SUPT20HL1 SPOCK1 NDFIP2 MBTPS2 PLA2G4A CORO1C POGLUT2 AC026369.1 NSF
AC009237.17 AC009238.7 TRIM6 ATP6AP2 KPRP EMC7 ANGPT1 XG RND3 NT5E PTPN9 SLC35C1 ZDHHC5 SEC23IP MTCO2P16 RP11-453E17.3 PLOD2 PEA15 GBP3 EXT2 AC010091.1 GNPNAT1 SNX24 PSME3 FARSB
RPL6P5 SH3RF1 USP14 GARS1 PLPPR5 RGMB TWF1 FKTN FUCA2 CHAMP1 ABITRAM ADK ZNF311 ARL1 UBLCP1 CD200 ZNF833P RP11-27I1.4 LOX PLAA ANXA1 PF4V1 BAG2 ZFP91 EPDR1
RP11-466G12.2 PAQR9 BMAL2 SRP72 RAB1A MYADM LCE2A TUBAL3 RHOBTB3 WDR88 PIP4P2 DRP2 CCK MOSPD1 RAD23B LIMA1 CAP1 NPTN TIGD2 TGFBI ENTPD7 GSPT2 WASHC5 METAP1 CDH2
TMEM171 SRY KRABD1 KDELR3 GOLT1B KRTAP2-3 DNAJC1 RP11-611L7.2 ZDHHC9 TIMP3 ERGIC1 AFP JRKL RPSAP41 ZNF625-ZNF20 ERLIN2 PDPK1 MMP14 SEC24D DEPDC7 PNLIPRP3 POPDC3 CDH10 RP11-301M17.1 ITGA2
GPR150 SNHG28 SLC20A1 HORMAD2 ORC3 CPOX A4GNT PTHLH OAT LIF SPRED3 NIPAL1 GBF1 PPM1AP1 NECAP1 ALDH1A3 ADIPOR1 SLC13A3 ZNF287 CDC16 EIF2AK1 SLAMF9 FXYD5 NEK7 KRTAP21-2
TMED7-TICAM2 AKIRIN1 PFN2 CPA6 SBDS DEGS1 CD44 BDKRB1 YIPF5 ATP6V1E1 PDIA3 WDR44 CRYBA2 EIF4G3 COPS2 MAGEE1 EPG5 SPATS2 YY2 FERMT1 RNASEH2CP1 SDAD1 NOMO1 ST3GAL1 MBLAC2
SPATA31C2 SEC61A1 GMNC SLC25A43 GFPT2 RP11-163O19.8 RP11-730A19.9 GCLM STAM STXBP1 E2F7 FOSL1 ADAM9 FOXD1 CAPRIN2 TREML3P BLZF1 SNX7 RP11-673E1.3 TRIM61 MLLT11 UBQLN1 MTCO3P41 SLC66A1LP PID1
